Organism: Homo sapiens
Source: DSigDB
Evidence: kinase inhibitor profiling, Roche panel

Targets (1):
- GSK3A (glycogen synthase kinase 3 alpha): Ki 6.30957 nM

Compound: 1-(4-amino-1,2,5-oxadiazol-3-yl)-N-[(2-ethoxyphenyl)methylideneamino]-5-pyrrolidin-1-yltriazole-4-carboxamide
